# ABarpappa

Organism: Caenorhabditis elegans
Source: Alliance of Genome Resources curated wild-type expression

embryonic cell

Genes expressed here (3):
- elt-6 (Transcription factor elt-6): (Nematoda Life Stage, in situ reporter) PMID:11532911
- hlh-2 (Helix-loop-helix protein hlh-2): (Nematoda Life Stage, immunohistochemistry) PMID:9187144
- egl-18 (Putative transcription factor egl-18): (Nematoda Life Stage, in situ reporter) PMID:11532911

Identifier: WBbt:0006273
Parent terms: is a embryonic cell
